Organism: Xenopus tropicalis
Source: Gene Ontology annotations
Aspect: biological process
Evidence codes: IBA biological aspect of ancestor

Genes annotated directly: involved in, IBA (4):
- eya1 (EYA transcriptional coactivator and phosphatase 1)
- eya2 (EYA transcriptional coactivator and phosphatase 2)
- eya3 (EYA transcriptional coactivator and phosphatase 3)
- eya4 (EYA transcriptional coactivator and phosphatase 4)

GO term: negative regulation of extrinsic apoptotic signaling pathway in absence of ligand
Any process that stops, prevents or reduces the frequency, rate or extent of extrinsic apoptotic signaling pathway in absence of ligand.
Identifier: GO:2001240
Synonyms: negative regulation of extrinsic apoptotic signalling pathway in absence of ligand
Parent terms: is a negative regulation of signal transduction in absence of ligand; is a negative regulation of extrinsic apoptotic signaling pathway; is a regulation of extrinsic apoptotic signaling pathway in absence of ligand
Regulates: negatively regulates extrinsic apoptotic signaling pathway in absence of ligand
